Organism: Homo sapiens
Source: miEAA, NPInter mature

microRNAs (81):
hsa-miR-106a-3p, hsa-miR-1178-3p, hsa-miR-1207-3p, hsa-miR-1225-3p, hsa-miR-1234-3p, hsa-miR-1238-3p, hsa-miR-126-3p, hsa-miR-1275, hsa-miR-1279, hsa-miR-129-1-3p, hsa-miR-129-2-3p, hsa-miR-1291, hsa-miR-1292-5p, hsa-miR-1304-5p, hsa-miR-130b-3p, hsa-miR-138-2-3p, hsa-miR-146b-3p, hsa-miR-17-3p, hsa-miR-1827, hsa-miR-183-3p, hsa-miR-18a-3p, hsa-miR-18b-3p, hsa-miR-192-3p, hsa-miR-196a-3p, hsa-miR-19a-3p,
hsa-miR-19b-1-5p, hsa-miR-2116-3p, hsa-miR-224-3p, hsa-miR-2276-3p, hsa-miR-3065-3p, hsa-miR-3132, hsa-miR-3155a, hsa-miR-3161, hsa-miR-3163, hsa-miR-3188, hsa-miR-3202, hsa-miR-320c, hsa-miR-320d, hsa-miR-335-3p, hsa-miR-337-3p, hsa-miR-342-3p, hsa-miR-377-3p, hsa-miR-4256, hsa-miR-4271, hsa-miR-4279, hsa-miR-4282, hsa-miR-4287, hsa-miR-432-3p, hsa-miR-4326, hsa-miR-450b-3p,
hsa-miR-452-3p, hsa-miR-4735-3p, hsa-miR-484, hsa-miR-485-3p, hsa-miR-488-3p, hsa-miR-489-3p, hsa-miR-493-3p, hsa-miR-507, hsa-miR-508-3p, hsa-miR-511-5p, hsa-miR-513a-3p, hsa-miR-518a-3p, hsa-miR-522-3p, hsa-miR-526b-3p, hsa-miR-527, hsa-miR-539-5p, hsa-miR-557, hsa-miR-561-3p, hsa-miR-582-3p, hsa-miR-583, hsa-miR-590-3p, hsa-miR-616-3p, hsa-miR-647, hsa-miR-656-3p, hsa-miR-670-3p,
hsa-miR-764, hsa-miR-767-3p, hsa-miR-873-5p, hsa-miR-874-3p, hsa-miR-888-3p, hsa-miR-944

microRNA set: CAMK2N1
